Organism: Aspergillus nidulans FGSC A4
Source: Gene Ontology annotations
Aspect: molecular function
Evidence codes: IBA biological aspect of ancestor

Genes annotated directly (2):
- ANIA_00156 (inositol polyphosphate multikinase): enables, IBA
- ANIA_06880 (inositol polyphosphate kinase KCS1): enables, IBA

GO term: inositol-1,4,5,6-tetrakisphosphate 3-kinase activity
Catalysis of the reaction: 1D-myo-inositol 1,4,5,6-tetrakisphosphate + ATP = 1D-myo-inositol 1,3,4,5,6-pentakisphosphate + ADP + H+.
Identifier: GO:0000824
Synonyms: inositol 1,4,5,6-tetrakisphosphate 3-kinase activity
Parent terms: is a inositol tetrakisphosphate kinase activity
